Organism: Homo sapiens
Source: Probes & Drugs

Targets (5):
- CNR2 (cannabinoid receptor 2): biochemical pActivity 7.13
- GABRB2 (gamma-aminobutyric acid type A receptor subunit beta2): cellular pActivity 4.9
- ALOX5 (arachidonate 5-lipoxygenase): biochemical pActivity 5.85
- GABRA1 (gamma-aminobutyric acid type A receptor subunit alpha1): cellular pActivity 4.9
- PTGS1 (prostaglandin-endoperoxide synthase 1): biochemical pActivity 5.11

Compound: PD182250
